Bulimia nervosa
Homo sapiens, Enrichr library Jensen DISEASES

Set type: genes associated with a disease
Resource: http://diseases.jensenlab.org/

Genes (11):
- BDNF (brain derived neurotrophic factor)
- LEP (leptin)
- MED16 (mediator complex subunit 16)
- NPPA (natriuretic peptide A)
- NPPB (natriuretic peptide B)
- NPY (neuropeptide Y)
- OXT (oxytocin/neurophysin I prepropeptide)
- PRSS37 (serine protease 37)
- SCLY (selenocysteine lyase)
- SPATA17 (spermatogenesis associated 17)
- TRIM3 (tripartite motif containing 3)
